Organism: Gallus gallus
Source: miEAA, miRBase Seed family mature

microRNAs (1):
gga-miR-6608-3p

microRNA set: GCACUGC
